card8
Homo sapiens, Harmonizome dataset GeneRIF Biological Term Annotations

caspase recruitment domain family, member 8. The protein encoded by this gene belongs to the caspase recruitment domain (CARD)-containing family of proteins, which are involved in pathways leading to activation of caspases or nuclear factor kappa-B (NFKB). This protein may be a component of the inflammasome, a protein complex that plays a role in the activation of proinflammatory caspases. It is thought that this protein acts as an adaptor molecule that negatively regulates NFKB activation, CASP1-dependent IL1B secretion, and apoptosis. Polymorphisms in this gene may be associated with a susceptibility to rheumatoid arthritis. Alternatively spliced transcript variants have been described for this gene. [provided by RefSeq, May 2010] (NCBI Entrez Gene Database, 22900)

Set type: biological term
Association: gene-biological term associations from literature-supported statements describing functions of genes
Measurement: association by literature curation

Genes (10):
CARD8, CASP1, CDKN2B-AS1, IL1B, IL6, NLRC4, NLRP1, NLRP3, NOD1, NOD2
